Gene list: decreased interferon-beta secretion
Species: Mus musculus (genes given as human orthologs)
Database: Harmonizome dataset MPO Gene-Phenotype Associations
Description: reduction in the production or release of one of the type I interferons produced by fibroblasts in response to stimulation by live or inactivated virus or by double-stranded RNA with antiviral, antiproliferative, and immunomodulating activity (Mammalian Phenotype Ontology, MP_0008565)
Link: http://www.informatics.jax.org/searches/Phat.cgi?id=MP:0008565
Set type: phenotype
Association: gene-phenotype associations from phenotyping studies of knockout mice
Measurement: association by various assays depending on phenotype

Genes (18):
- ARHGEF2 (Rho/Rac guanine nucleotide exchange factor 2)
- CC2D1A (coiled-coil and C2 domain containing 1A)
- CD200R1 (CD200 receptor 1)
- DHX58 (DExH-box helicase 58)
- IFNAR1 (interferon alpha and beta receptor subunit 1)
- IFNAR2 (interferon alpha and beta receptor subunit 2)
- IRAK4 (interleukin 1 receptor associated kinase 4)
- IRF1 (interferon regulatory factor 1)
- IRF7 (interferon regulatory factor 7)
- MAP3K8 (mitogen-activated protein kinase kinase kinase 8)
- MAVS (mitochondrial antiviral signaling protein)
- NLRC5 (NLR family CARD domain containing 5)
- PELI1 (pellino E3 ubiquitin protein ligase 1)
- RSAD2 (radical S-adenosyl methionine domain containing 2)
- TBK1 (TANK binding kinase 1)
- TICAM1 (TIR domain containing adaptor molecule 1)
- TLR9 (toll like receptor 9)
- TRADD (TNFRSF1A associated via death domain)
